# Benign neoplasm of stomach

Organism: Homo sapiens
Source: DisGeNET, curated associations
Class: Neoplastic Process

Associated genes (17):
- APC (APC regulator of Wnt signaling pathway): score 0.30; CGI; 0 papers
- ATM (ATM serine/threonine kinase): score 0.30; CGI; 0 papers
- ATR (ATR checkpoint kinase): score 0.30; CGI; 0 papers
- BRAF (B-Raf proto-oncogene, serine/threonine kinase): score 0.30; CGI; 0 papers
- CASP10 (caspase 10): score 0.30; CGI; 0 papers
- CDH1 (cadherin 1): score 0.30; CGI; 0 papers
- KLF6 (KLF transcription factor 6): score 0.30; CGI; 0 papers
- ERBB2 (erb-b2 receptor tyrosine kinase 2): score 0.30; CGI; 0 papers
- ERBB3 (erb-b2 receptor tyrosine kinase 3): score 0.30; CGI; 0 papers
- FGFR2 (fibroblast growth factor receptor 2): score 0.30; CGI; 0 papers
- IRF1 (interferon regulatory factor 1): score 0.30; CGI; 0 papers
- MET (MET proto-oncogene, receptor tyrosine kinase): score 0.30; CGI; 0 papers
- MUTYH (mutY DNA glycosylase): score 0.30; CGI; 0 papers
- PIK3CA (phosphatidylinositol-4,5-bisphosphate 3-kinase catalytic subunit alpha): score 0.30; CGI; 0 papers
- POLE (DNA polymerase epsilon, catalytic subunit): score 0.30; CGI; 0 papers
- AXIN2 (axin 2): score 0.30; CGI; 0 papers
- UBR5 (ubiquitin protein ligase E3 component n-recognin 5): score 0.30; CGI; 0 papers

UMLS: C0153943
